Drug targets in DrugBank (Homo sapiens), target genes, then the drug

PIK3CG: Omipalisib
PIK3CG, MTOR: PF-04691502
PIK3CG: PI-103
PIK3CG: Paxalisib
PIK3CG: Pictilisib
PIK3CG, PLK1: Rigosertib
PIK3CG: Sonolisib
PIK3CG, PIK3CD: TG100-115
PIK3CG, MTOR, MAPKAP1: VS-5584
PIK3CG, MTOR: Voxtalisib
PIK3CG: ZSTK-474
PIK3R1, PIK3CA, PIK3CG, PIK3CD, PLK1: Wortmannin
PIKFYVE, IL12A: Apilimod
PIM1: (2S)-1,3-benzothiazol-2-yl{2-[(2-pyridin-3-ylethyl)amino]pyrimidin-4-yl}ethanenitrile
PIM1: (3e)-3-[(4-Hydroxyphenyl)Imino]-1h-Indol-2(3h)-One
PIM1: (4R)-7-chloro-9-methyl-1-oxo-1,2,4,9-tetrahydrospiro[beta-carboline-3,4'-piperidine]-4-carbonitrile
PIM1: 2,3-diphenyl-1H-indole-7-carboxylic acid
PIM1: 3,4-Dihydroxy-1-Methylquinolin-2(1h)-One
PIM1: 4-(4-hydroxy-3-methylphenyl)-6-phenylpyrimidin-2(5H)-one
PIM1: 4-[3-(4-chlorophenyl)-2,1-benzisoxazol-5-yl]pyrimidin-2-amine
PIM1: 6-(5-BROMO-2-HYDROXYPHENYL)-2-OXO-4-PHENYL-1,2-DIHYDROPYRIDINE-3-CARBONITRILE
PIM1: IMIDAZOPYRIDAZIN 1
PIM1: N-cyclohexyl-3-[3-(trifluoromethyl)phenyl][1,2,4]triazolo[4,3-b]pyridazin-6-amine
PIM1: N-phenyl-1H-pyrrolo[2,3-b]pyridin-3-amine
PIM1: Tricetin
PIM2: LGH-447
PIN1: 3,6,9,12,15,18-HEXAOXAICOSANE
PITPNA: (Z,Z)-4-Hydroxy-N,N,N-Trimethyl-10-Oxo-7-[(1-Oxo-9-Octadecenyl)Oxy]-3,5,9-Trioxa-4-Phosphaheptacos-18-En-1-Aminium-4-Oxide
PITPNA: 1,2-diacyl-sn-glycero-3-phosphoinositol
PKIA, PRKACA: (1S)-1-(1H-INDOL-3-YLMETHYL)-2-(2-PYRIDIN-4-YL-[1,7]NAPHTYRIDIN-5-YLOXY)-EHYLAMINE
PKIA, PRKACA: (1S)-2-(1H-INDOL-3-YL)-1-[({5-[(E)-2-PYRIDIN-4-YLVINYL]PYRIDIN-3-YL}OXY)METHYL]ETHYLAMINE
PKIA, PRKACA: (2R)-2-(4-CHLOROPHENYL)-2-PHENYLETHANAMINE
PKIA, PRKACA: (2R)-2-(4-chlorophenyl)-2-[4-(1H-pyrazol-4-yl)phenyl]ethanamine
PKIA, PRKACA: (2S)-1-(3H-Indol-3-yl)-3-{[5-(6-isoquinolinyl)-3-pyridinyl]oxy}-2-propanamine
PKIA, PRKACA: (2S)-2-(4-chlorophenyl)-2-[4-(1H-pyrazol-4-yl)phenyl]ethanamine
PKIA, PRKACA: (4R,2S)-5'-(4-(4-CHLOROBENZYLOXY)PYRROLIDIN-2-YLMETHANESULFONYL)ISOQUINOLINE
PKIA, PRKACA: (S)-1-PHENYL-1-[4-(9H-PURIN-6-YL)PHENYL]METHANAMINE
PKIA, PRKACA: 1-[4-(4-chlorobenzyl)-1-(7H-pyrrolo[2,3-d]pyrimidin-4-yl)piperidin-4-yl]methanamine
PKIA, PRKACA: 1-[4-(4-chlorophenyl)-1-(7H-pyrrolo[2,3-d]pyrimidin-4-yl)piperidin-4-yl]methanamine
PKIA, PRKACA: 2-[4-(3-METHYL-1H-PYRAZOL-4-YL)PHENYL]ETHANAMINE
